Organism: Rattus norvegicus
Source: Rat Genome Database disease ontology annotations
Evidence codes: ISO sequence orthology; ISS sequence or structural similarity

Genes annotated directly (1):
- Ftsj1 (FtsJ RNA 2'-O-methyltransferase 1): ISO from CTD; ISO from OMIM; ISO from ClinVar PMID:25741868; 1 more

Disease: non-syndromic X-linked intellectual disability 9
A non-syndromic X-linked intellectual disability characterized by nonprogressive intellectual disability that has material basis in hemizygous mutation in the FTSJ1 gene on chromosome Xp11.23.
Identifier: DOID:0112034
Synonyms: FTSJ1-RELATED CONDITION; FTSJ1-RELATED DISORDERS; INTELLECTUAL DISABILITY, X-LINKED 9; MRX44; MRX9; XLID9
Parent terms: is a non-syndromic X-linked intellectual disability; is a X-linked recessive disease
